# FOXL2 (forkhead box L2)

Organism: Homo sapiens
Source: TFLink, small- and large-scale evidence

Targets (6):
- GUCY2C (guanylate cyclase 2C)
- SIRT1 (sirtuin 1)
- CCND2 (cyclin D2)
- CYP19A1 (cytochrome P450 family 19 subfamily A member 1)
- STAR (steroidogenic acute regulatory protein)
- CYP11A1 (cytochrome P450 family 11 subfamily A member 1)
